Organism: Homo sapiens
Source: ChEA3 tissue library, liver
Content: genes co-expressed with the factor in samples of this tissue

Co-expressed genes (300):
PEG3, CCT7P2, RELN, RP11-759A9.2, RP11-777B9.5, MKRN5P, PARD3B, AC017028.1, AC012066.1, MTRNR2L7, RPL6P2, CTD-2535L24.2, GUSBP9, RPS3P7, AC018442.1, NKD1, TPM3P7, SETP21, RP11-290L7.3, RP11-546M4.1, ZNF704, ROCK2, AC127070.1, NIP7P2, PPATP1,
TPT1P8, SPCS2P3, EEF1A1P5, AC013410.1, RP11-174O3.4, MTHFD2P6, RPL23AP29, TAS2R39, RP11-520B13.8, GTF3AP5, HMGN1P12, RP11-107C10.1, UTRN, ALDH7A1P2, IFNWP15, DDX3P2, HYDIN2, RP11-50B3.1, RP11-614F17.1, RP4-669B10.6, PHB1P6, RP11-159H10.1, VDAC1P13, RPS20P1, MTCO1P30,
RP11-109M19.4, THAP12P4, NFAT5, OR1L6, AC073150.6, AC009948.7, CTC-471F3.5, AC007386.3, RP11-731D1.3, RP5-972B16.2, CTA-313A17.2, CTAGE12P, RPL23AP35, AC138645.2, ZFHX4, RP11-241F15.5, RPL5P7, RSPH6A, AC006960.5, CTBP2P7, FIGN, RPL7P14, RBM33, RP11-263I1.1, SIAE,
RP11-109L13.5, RP11-393N21.1, PPP2R2DP1, UGT1A12P, CATSPERT, BNIP3P27, RP11-536C10.3, HMGN1P28, NT5C1B-RDH14, RPS6P22, RP11-142I2.1, AC073109.2, AC007041.2, CTB-79E8.3, VPS54, ARF1P2, SPDYE4, BAZ2B, OR2AE1, RP11-374M1.10, RPL23AP90, RIMKLBP1, AC004945.1, MTCO1P1, SDHDP2,
AC009303.3, ARL13A, CTC-559E9.9, RPL5P16, RPL12P10, AC017079.3, RP11-501C14.7, AC104058.1, HDAC4, OR5AW1P, TMEM252, MTCO1P31, PGM5P2, RP11-346C16.2, CD46P1, AC007256.5, ENPP7P14, AC006355.3, RP11-525G12.1, PMFBP1, NANOGP4, TSGA10, MTRNR2L5, RP11-74E24.2, RP11-792A8.1,
AGO2, ERICH3, CTC-398G3.6, RPL35P3, GAPDHP47, INO80D, ASXL2, GJA1P1, POLHP1, OVOL3, RP11-144C15.1, RPL5P14, RP11-47I22.4, TUBB4BP2, ROBO1, AC013410.2, RP3-400B16.2, GPRC5D, ZNF705D, CTB-95D12.1, XXYAC-YM21GA2.1, SEPTIN10P1, RP11-844P9.4, H3C15, H3C14,
COX5BP3, ENPP7P12, H2BC18, MORF4L1P5, RP11-144C15.2, RP11-153M7.1, H2BC11, GAS2L1P1, CTD-2060C23.1, SMARCE1P6, RBM22P4, EP400, YBX1P8, AC006116.13, SPATA31D5P, AC003006.7, MAP4K4, PSMC1P9, AC018892.9, C3orf22, GDF7, NPM1P40, PTMAP1, RP11-307E17.9, RP11-241J12.1,
MAML3, MTND6P15, H3C1, RP1-96H9.5, KATNBL1P6, IFNNP, RP4-733B9.1, H2BC7, CEP170P1, CCDC172, GTF2IP14, H3C8, BDP1, PRAMEF19, CNN2P6, AC004854.5, PDCL3P5, RTL1, KIF6, KCTD9P5, RP11-674I16.1, DGAT2L7P, SRP68P1, ATP5MC1P3, ZNF507,
H2AC19, CCDC88A, SKINT1L, RP13-254B10.1, AC109829.1, CHD9, AC009961.5, RP11-433P17.1, PDE4D, RP11-443F16.1, RP11-995C19.2, VPS13B, VTI1BP2, SOX6, C4orf17, FAM169A, RP11-798G7.4, RP11-645C24.6, LDHAL6FP, OR2A2, RP1-34B20.21, RP11-30B1.1, RPL21P28, CLDN24, VN1R80P,
OR52D1, SNX29P1, ZSCAN5B, CCDC144A, UBN2, EML4, GIGYF2, NCAPGP1, VN1R2, H2BC6, DGKK, LL0XNC01-39B3.1, ANKRD18CP, GCSHP4, SPATA31H1, H3C6, CTD-3199J23.6, USP31, BRAF, PGAP1, POTEC, H2AC11, H2BC17, MBNL3, RBMX2P3,
RP11-102M11.1, H2AC4, IRS1, AC005488.11, RP4-595K12.2, RP11-391L3.5, RP11-50D9.4, H2BC4, CTAGE14P, AC008069.2, SEPTIN14P8, RPS24P12, DYNLT3P2, MAB21L3, RP11-3J10.7, R3HDM1, BTF3L4P1, RP5-1147A1.1, HMGB1P16, H2AC12, CTD-2015B23.2, H4C9, SNX18P1Y, RP11-1319K7.1, RP11-195E2.2,
RP11-174O3.3, H2BC3, HYDIN, RPS3AP29, TTLL4, CDCA4P3, PMS2P3, RP11-12A20.10, GS1-124K5.2, RP11-666O2.5, AC064836.3, CTC-563A5.4, RPL7P31, H2BC10, BRWD3, GS1-124K5.9, H3C13, HECTD4, SMARCE1P1, CICP22, TEX101, RP11-235E17.2, AC004076.9, CTD-2027I19.2, RP11-365D9.1

Transcription factor: ZIM2 (zinc finger imprinted 2)
